Alkaptonuria
Homo sapiens, DisGeNET, all sources

UMLS: C0002066
Class: Disease or Syndrome

Score 0.3 or more (1):
HGD

Score below 0.1, mostly text-mined (12):
- CHIT1 (chitinase 1)
- CYLD (CYLD lysine 63 deubiquitinase)
- TNMD (tenomodulin)
- MFT2 (Trichoepithelioma, multiple familial, 2)
- APCS (amyloid P component, serum)
- COMP (cartilage oligomeric matrix protein)
- ELANE (elastase, neutrophil expressed)
- SH2D1A (SH2 domain containing 1A)
- TNFRSF11B (TNF receptor superfamily member 11b)
- TNFSF11 (TNF superfamily member 11)
- DKK1 (dickkopf Wnt signaling pathway inhibitor 1)
- ARL13B (ARF like GTPase 13B)
